dilated heart left ventricle
Mus musculus (genes given as human orthologs), Harmonizome dataset MPO Gene-Phenotype Associations

the luminal space of the lower left chamber of the heart is increased in volume or area, usually with an increase in contained fluid (Mammalian Phenotype Ontology, MP_0002753)

Link: http://www.informatics.jax.org/searches/Phat.cgi?id=MP:0002753
Set type: phenotype
Association: gene-phenotype associations from phenotyping studies of knockout mice
Measurement: association by various assays depending on phenotype

Genes (62):
- TIMP3 (TIMP metallopeptidase inhibitor 3)
- GAB1 (GRB2 associated binding protein 1)
- HAND2 (heart and neural crest derivatives expressed 2)
- SCN5A (sodium voltage-gated channel alpha subunit 5)
- ZMPSTE24 (zinc metallopeptidase STE24)
- CRK (CRK proto-oncogene, adaptor protein)
- MYOZ2 (myozenin 2)
- HBEGF (heparin binding EGF like growth factor)
- NCF1 (neutrophil cytosolic factor 1)
- MMP2 (matrix metallopeptidase 2)
- IL6 (interleukin 6)
- AIFM1 (apoptosis inducing factor mitochondria associated 1)
- PDLIM5 (PDZ and LIM domain 5)
- TTN (titin)
- ADIPOQ (adiponectin, C1Q and collagen domain containing)
- SLC6A6 (solute carrier family 6 member 6)
- HEY2 (hes related family bHLH transcription factor with YRPW motif 2)
- IGF2R (insulin like growth factor 2 receptor)
- SLC4A1 (solute carrier family 4 member 1 (Diego blood group))
- MYH11 (myosin heavy chain 11)
- CHGA (chromogranin A)
- PDLIM3 (PDZ and LIM domain 3)
- CAV1 (caveolin 1)
- AGTR2 (angiotensin II receptor type 2)
- PTGER4 (prostaglandin E receptor 4)
- NPR1 (natriuretic peptide receptor 1)
- VCAN (versican)
- POLG (DNA polymerase gamma, catalytic subunit)
- LAMA4 (laminin subunit alpha 4)
- BAZ1B (bromodomain adjacent to zinc finger domain 1B)
- FGF9 (fibroblast growth factor 9)
- YWHAQ (tyrosine 3-monooxygenase/tryptophan 5-monooxygenase activation protein theta)
- MYH6 (myosin heavy chain 6)
- MYL7 (myosin light chain 7)
- LMNA (lamin A/C)
- PLCE1 (phospholipase C epsilon 1)
- CKMT2 (creatine kinase, mitochondrial 2)
- ATP2A2 (ATPase sarcoplasmic/endoplasmic reticulum Ca2+ transporting 2)
- NOL3 (nucleolar protein 3)
- PAX3 (paired box 3)
- GAA (alpha glucosidase)
- NOS3 (nitric oxide synthase 3)
- FGFR1 (fibroblast growth factor receptor 1)
- SLCO2A1 (solute carrier organic anion transporter family member 2A1)
- PNPLA2 (patatin like domain 2, triacylglycerol lipase)
- MYBPC3 (myosin binding protein C3)
- DES (desmin)
- ACE2 (angiotensin converting enzyme 2)
- KLF15 (KLF transcription factor 15)
- OPA3 (outer mitochondrial membrane lipid metabolism regulator OPA3)
- RB1CC1 (RB1 inducible coiled-coil 1)
- NGF (nerve growth factor)
- SSR1 (signal sequence receptor subunit 1)
- FKBP1A (FKBP prolyl isomerase 1A)
- SOD2 (superoxide dismutase 2)
- CSRP3 (cysteine and glycine rich protein 3)
- TBX20 (T-box transcription factor 20)
- LDB3 (LIM domain binding 3)
- CAV3 (caveolin 3)
- PDGFB (platelet derived growth factor subunit B)
- HOXA3 (homeobox A3)
- GJA1 (gap junction protein alpha 1)
